Organism: Rattus norvegicus
Source: miEAA, miRWalk GO mature

microRNAs (3):
- rno-miR-1-3p
- rno-miR-15b-5p
- rno-miR-16-5p

microRNA set: GO0007015 actin filament organization
